Organism: Bos taurus
Source: Gene Ontology annotations
Aspect: molecular function
Evidence codes: IDA direct assay; IEA electronic annotation

Genes annotated directly (2):
- FASN (fatty acid synthase): enables, IEA
- MECR (mitochondrial trans-2-enoyl-CoA reductase): enables, IDA PMID:12654921; IEA

GO term: enoyl-[acyl-carrier-protein] reductase (NADPH) activity
Catalysis of the reaction: a 2,3-saturated acyl-[ACP] + NADP+ = a (2E)-enoyl-[ACP] + H+ + NADPH.
Identifier: GO:0141148
Parent terms: is a enoyl-[acyl-carrier-protein] reductase [NAD(P)H] activity
